Relations of Homo sapiens BRCA2 in MSigDB transcription factor motif sets, through Pathway Commons

BRCA2 has its expression controlled by E4F1; FOXF2; FOXJ1; FOXJ2; LEF1; PITX2; YY1.